EAF1-AS1
Homo sapiens, miEAA, NPInter mature

microRNAs (29):
hsa-miR-106a-3p, hsa-miR-106b-3p, hsa-miR-129-2-3p, hsa-miR-129-5p, hsa-miR-135b-5p, hsa-miR-151a-3p, hsa-miR-15b-5p, hsa-miR-16-1-3p, hsa-miR-190a-5p, hsa-miR-195-3p, hsa-miR-196b-3p, hsa-miR-205-5p, hsa-miR-20b-3p, hsa-miR-216a-3p, hsa-miR-338-3p, hsa-miR-377-3p, hsa-miR-424-5p, hsa-miR-4458, hsa-miR-4500, hsa-miR-490-3p, hsa-miR-491-3p, hsa-miR-495-3p, hsa-miR-497-3p, hsa-miR-503-3p, hsa-miR-519d-3p,
hsa-miR-526b-3p, hsa-miR-5688, hsa-miR-7-2-3p, hsa-miR-93-3p
